# Histoplasmosis

Organism: Homo sapiens
Source: DisGeNET, all sources
Class: Disease or Syndrome

Score below 0.1, mostly text-mined (16):
- ATP6V1A (ATPase H+ transporting V1 subunit A)
- CD40LG (CD40 ligand)
- GP1BA (glycoprotein Ib platelet subunit alpha)
- GPT (glutamic--pyruvic transaminase)
- HLA-B (major histocompatibility complex, class I, B)
- IFNG (interferon gamma)
- IL2 (interleukin 2)
- LGALS1 (galectin 1)
- LTB (lymphotoxin beta)
- PTH (parathyroid hormone)
- RPS4X (ribosomal protein S4 X-linked)
- STAT1 (signal transducer and activator of transcription 1)
- STAT3 (signal transducer and activator of transcription 3)
- TNF (tumor necrosis factor)
- CIAO3 (cytosolic iron-sulfur assembly component 3)
- FOLH1B (folate hydrolase 1B (pseudogene))

UMLS: C0019655
